adaptive thermogenesis
Xenopus tropicalis, Gene Ontology annotations

The regulated production of heat in response to short term environmental changes, such as stress, diet or reduced temperature.

Identifier: GO:1990845
Parent terms: is a temperature homeostasis
Aspect: biological process
Evidence codes: IBA biological aspect of ancestor; IEA electronic annotation; ISS sequence or structural similarity

Genes annotated directly (4):
- pm20d1 (peptidase M20 domain containing 1): acts upstream of or within, ISS; IEA
- ucp1 (uncoupling protein 1): involved in, IBA
- ucp2 (uncoupling protein 2 (mitochondrial, proton carrier)): involved in, IBA
- ucp3 (uncoupling protein 3 (mitochondrial, proton carrier)): involved in, IBA
